microRNA set: regulation of interferon-gamma-mediated signaling pathway
Species: Mus musculus
Database: miEAA, miRPathDB GO Biological process mature

microRNAs (12):
mmu-miR-135a-5p, mmu-miR-135b-5p, mmu-miR-23a-3p, mmu-miR-23b-3p, mmu-miR-34a-5p, mmu-miR-34c-5p, mmu-miR-449a-5p, mmu-miR-449b, mmu-miR-449c-5p, mmu-miR-511-5p, mmu-miR-532-5p, mmu-miR-582-5p
